Organism: Homo sapiens
Source: Enrichr library Jensen COMPARTMENTS
Set type: proteins located in a subcellular compartment
Resource: http://compartments.jensenlab.org/

Genes (9):
- CCNA1 (cyclin A1)
- CCNA2 (cyclin A2)
- CDK2 (cyclin dependent kinase 2)
- GNA11 (G protein subunit alpha 11)
- GNA15 (G protein subunit alpha 15)
- GPS2 (G protein pathway suppressor 2)
- KLHDC9 (kelch domain containing 9)
- PROCA1 (protein interacting with cyclin A1)
- XRCC6 (X-ray repair cross complementing 6)

Gene set: Cyclin A1-CDK2 complex
